chemical compound accumulation: absent (uridine)
Saccharomyces cerevisiae S288C, Saccharomyces Genome Database phenotype annotations

Parent terms: is a chemical compound accumulation: absent

Genes whose perturbation gives this phenotype (1):
- FUI1 (uridine permease): null, classical genetics, uptake of uridine is eliminated in the null mutant PMID:10827169
